Organism: Homo sapiens
Source: Gene Ontology annotations
Aspect: biological process
Evidence codes: ISS sequence or structural similarity

Genes annotated directly (1):
- APELA (apelin receptor early endogenous ligand): involved in, ISS

GO term: mesendoderm migration
The process in which the population of cells that make up a mesendoderm undergo directed movement. The mesendoderm is the epithelial tissue that gives rise to both mesoderm and endoderm.
Identifier: GO:0090133
Parent terms: is a epithelium migration; part of gastrulation; part of mesendoderm development
Child terms with annotated genes: cell migration involved in mesendoderm migration (1)
